Organism: Danio rerio
Source: Gene Ontology annotations
Aspect: biological process
Evidence codes: IBA biological aspect of ancestor; ISS sequence or structural similarity

Genes annotated directly (1):
- shoc2 (SHOC2 leucine rich repeat scaffold protein): involved in, ISS; IBA

GO term: positive regulation of Ras protein signal transduction
Any process that activates or increases the frequency, rate or extent of Ras protein signal transduction.
Identifier: GO:0046579
Synonyms: up regulation of Ras protein signal transduction; up-regulation of Ras protein signal transduction; upregulation of Ras protein signal transduction
Parent terms: is a regulation of Ras protein signal transduction; is a positive regulation of small GTPase mediated signal transduction
Regulates: positively regulates Ras protein signal transduction
